MAP kinase kinase kinase activity
Xenopus tropicalis, Gene Ontology annotations

Catalysis of the phosphorylation and activation of a MAP kinase kinase; each MAP kinase kinase can be phosphorylated by any of several MAP kinase kinase kinases.

Identifier: GO:0004709
Synonyms: MAPK/ERK kinase kinase activity; MEKK activity
Parent terms: is a protein serine/threonine kinase activity
Child terms with annotated genes: JUN kinase kinase kinase activity (9)
Aspect: molecular function
Evidence codes: IBA biological aspect of ancestor; IEA electronic annotation

Genes annotated directly (6):
- araf (A-Raf proto-oncogene, serine/threonine kinase): enables, IBA
- braf (B-Raf proto-oncogene, serine/threonine kinase): enables, IBA
- map3k15 (mitogen-activated protein kinase kinase kinase 15): enables, IEA; IBA
- map3k5 (mitogen-activated protein kinase kinase kinase 5): enables, IEA; IBA
- map3k7 (mitogen-activated protein kinase kinase kinase 7): enables, IEA; IBA
- raf1 (Raf-1 proto-oncogene, serine/threonine kinase): enables, IBA

Genes annotated directly: enables, IEA (9):
- map3k13 (mitogen-activated protein kinase kinase kinase 13)
- map3k9 (mitogen-activated protein kinase kinase kinase 9)
- map3k8 (mitogen-activated protein kinase kinase kinase 8)
- map3k14 (mitogen-activated protein kinase kinase kinase 14)
- map3k10 (mitogen-activated protein kinase kinase kinase 10)
- map3k12 (mitogen-activated protein kinase kinase kinase 12)
- map3k4 (mitogen-activated protein kinase kinase kinase 4)
- map3k1 (mitogen-activated protein kinase kinase kinase 1)
- map3k20 (mitogen-activated protein kinase kinase kinase 20)

Further genes annotated to more specific terms (7):
- LOC100490663 (receptor-interacting serine/threonine-protein kinase 2)
- LOC100497374
- ripk2 (receptor interacting serine/threonine kinase 2)
- ripk3 (receptor interacting serine/threonine kinase 3)
- ripk3l (receptor interacting serine/threonine kinase 3-like, gene 1)
- ripk3l.2 (receptor interacting serine/threonine kinase 3-like, gene 2)
- srgap3 (SLIT-ROBO Rho GTPase activating protein 3)
